Organism: Candida parapsilosis CDC317
Source: Gene Ontology annotations
Aspect: molecular function
Evidence codes: IEA electronic annotation

Genes annotated directly: enables, IEA (6):
- CPAR2_405390
- CDC47 (DNA replication licensing factor MCM7)
- CPAR2_703690
- SKI2
- CDC54
- MCM6

GO term: RNA helicase activity
Unwinding of an RNA helix, driven by ATP hydrolysis.
Identifier: GO:0003724
Synonyms: ATP-dependent RNA helicase activity
Parent terms: is a helicase activity; is a ATP-dependent activity, acting on RNA; is a catalytic activity, acting on RNA
